Organism: Homo sapiens
Source: miEAA, miRTarBase mature

microRNAs (22):
- hsa-miR-215-5p
- hsa-miR-375-3p
- hsa-miR-548ac
- hsa-miR-4639-3p
- hsa-miR-548d-3p
- hsa-miR-548p
- hsa-miR-942-5p
- hsa-miR-6809-3p
- hsa-miR-21-5p
- hsa-miR-3124-3p
- hsa-miR-548z
- hsa-miR-548bb-3p
- hsa-miR-192-5p
- hsa-miR-6837-3p
- hsa-miR-412-3p
- hsa-miR-548h-3p
- hsa-miR-6794-3p
- hsa-miR-4753-3p
- hsa-miR-890
- hsa-miR-130b-5p
- hsa-miR-6754-3p
- hsa-miR-6083

microRNA set: B3GALNT1
